ZHX1 (zinc fingers and homeoboxes 1)
Homo sapiens, ChEA3, ReMap ChIP-seq library

Content: genes near the strongest ChIP-seq peaks of the factor, merged over experiments

Putative targets (1454):
CIRBP, CIRBP-AS1, MIDN, RNF224, CYSRT1, SLC34A3, RNF208, TUBB4B, FAM174C, ATP5F1D, CIMIP2A, CLIC3, PAXX, STPG3, NDOR1, TMEM203, STPG3-AS1, CBARP, LCNL1, NELFB, TPRN, LINC02908, ABCA2, PTGDS, TOR4A,
FUT7, PHPT1, AJM1, LINC02692, MAMDC4, TEKTIP1, LINC00963, JUNB, EFNA2, HMG20B, NPDC1, MIR23A, PRDX2, MALAT1, MIR27A, MIR24-2, MFSD12, MIR5684, MIR4292, SSNA1, ANAPC2, NRARP, RNASEH2A, LINC01977, ENTPD2,
LCN12, LAMA5, IER2, STX10, HEXIM1, CBX4, TLCD1, NEK8, C8G, NANOS3, MIR4321, FBXW5, SNORD4B, SNORD42A, AMH, ID1, HEXIM2, SNORD4A, PPP1R14B, MIR661, EDF1, GPR137, PLCB3, MIR3193, SAPCD2,
SNORD42B, PLCD3, HOXC9, ACBD4, FKBP2, MIR196A2, GPX4, HOXC10, HOXC-AS3, HOXC-AS2, HOXC6, RNU6-2, TMEM259, RPL23A, BAD, TRIM7, LAMA5-AS1, GIPC3, RAB34, CNN2, HOXC-AS1, RNU6-384P, FIBCD1, CBX8, SCYL1,
TRIM41, MIR4638, WDR90, UAP1L1, ABHD8, AGPAT2, JMJD8, DDA1, ANO8, GTPBP3, RPS21, WDR24, OAZ1, VEGFB, KCNK4, JSRP1, POLR2E, RHOT2, STUB1, TRAF4, DNAJC4, LINC01962, ABCA7, MIR126, HOTAIR,
PLEKHJ1, TMEM210, RHBDL1, FBXL16, SLC33A2, SF3A2, LRRC26, CATSPERZ, ESRRA, TRPT1, MCRIP2, MIR3621, MIR6789, HM13-AS1, MIR4674, NUDT22, NALT1, LTBP3, METTL26, EXOC3L4, NOTCH1, HOXC11, ZNRD2-DT, ZNRD2, BORCS6,
FAM89B, DLL4, MIR3188, MIR6787, CCDC183-AS1, METRN, ZFP36, JUND, RECQL4, LRRC14, TRADD, HSF4, APC2, FBXL8, EGFL7, RABL6, MAN1B1-DT, MIR4530, MAN1B1, FZR1, SLC16A3, PIP5KL1, SYNGR3, HOXC8, GRIN3B,
EHBP1L1, MIR1227, TMEM250, PTBP1, DPM2, CEBPB, LINC01273, MRGBP, GFER, NOXO1, TRMT112, PRDX5, NOL3, ANTKMT, PLEKHG2, LINC00677, GPT, OGFR, TNFAIP2, VPS18, SLC67A1, OGFR-AS1, CEBPB-AS1, WFIKKN1, TMEM107,
SLC67A1-AS, CFD, GABARAP, PHF23, ST6GALNAC4, PROCA1, TNFRSF6B, LINC01836, RPS15, MAFK, COL9A3, SEMA3B-AS1, SEMA3B, GBA1, PKN3, PER1, ENTREP3, MIR4745, DVL2, VAMP2, SNORD118, ELP5, FIBP, CCDC85B, B3GNT9,
CTDNEP1, TFAP4, ALDH3B1, LRRC24, E4F1, MIR196B, RALGDS, RHOF, LINC00592, LINC02874, MRPL34, DIPK1B, HOXA10-AS, MAST1, PGP, FTL, DDIT4, CDC42BPG, PACSIN3, H4C2, MIR3187, ACTB, LINC01089, H3C2, MIR4740,
SETD1B, DOHH, MKNK2, HOXA9, EEF1G, ZNF580, DDIT4-AS1, ZNF581, H2AC4, EPHA2, HAGHL, NEAT1, CCDC78, BAHCC1, ELANE, CDKN1C, ARHGAP45, SCAMP3, CCDC106, KRT7, NIBAN2, BRICD5, RTBDN, ZNF598, RN7SL560P,
MIR6872, NPW, FOSL1, LENEP, CKS1B, TM4SF1, TM4SF1-AS1, MIR4258, SHC1, FLAD1, C8orf82, PTK6, TUBB, ZBTB7B, UNC93B1, MDC1, MIR181C, HOXC4, AURKB, CCDC88B, MIR6747, MIR181D, TBL3, RNU6-1238P, IQCN,
MATCAP1, TRIP10, H4C1, MIR7155, TUT1, ZNF213-AS1, ZNF784, GPR108, NR2F6, RHOV, CTSW, ARHGDIA, SNORA17A, PLPPR3, ST6GALNAC6, MIR6791, NACC2, TM7SF2, MIR6737, AZU1, SCRT1, H2BC3, HOXA10, ZNHIT2, H3C1,
CRABP2, SNHG7, DGAT1, NDUFS8, RN7SL219P, LBHD2, MIR6883, CRTC2, HOXA7, CREB3L4, PRTN3, GADD45B, AHNAK, CASC19, MIR6745, H3C3, MIR4673, DNASE1L2, TRAF2, PLP2, MTA2, MZF1-AS1, UBE2M, SLC39A1, MED16,
ANXA2R, RNU6-9, YIF1A, ZNF213, PEDS1, PEDS1-UBE2V1, ISG15, HES4, SRMS, LSMEM2, IRF3, MIR324, CLDN7, MRPL49, ZGPAT, CHMP2A, FNDC11, BCL2L12, FAU, EFNA4, TMEM184A, KAZALD1, SDF2L1, NACC1, ID3,
TBC1D10C, DPP7, DNLZ, RNU6-993P, TMEM151A, ARFRP1, RNF151, THBS3, USHBP1, TRMT1, MTX1, CLCF1, MIR4758, EFEMP2, MED29, MLST8, FERMT3, CELSR3, MAZ, PAF1, MIR7113, METTL25B, ARFGAP2, ANKLE1, KCNK7,
ISG20L2, CCDC57, P4HB, PRRT2, CNIH2, LINC02585, CCDC183, MAGIX, HSPA1A, H1-1, HSPA1L, BAX, HCN3, HIC1, HOXA11-AS, SNORA78, NPR1, MIR3189, ROM1, HSPA1B, BABAM1, CLK2, CHRM4, SNHG9, LINC00324,
RPS2, SFXN3, FSTL3, KISS1R, PDZD7, PRMT1, HM13, MDK, MIR4691, U2AF2, ILF2, MIR212, UBC, DLG4, EML3, RHOD, MIR132, OCEL1, RN7SL619P, GPSM1, HOXA11, PLPP7, KRT80, PYGO2, MIR5188,
FLOT1, ARHGEF19-AS1, C3, IER3-AS1, DBP, NOXA1, EXD3, PAGR1, LRRC25, SET, EFNA3, MIR6807, TBXA2R, CDC34, R3HDM4, DDB2, CSNK1D, HOXA3, LSM2, CACTIN-AS1, SNORD96A, TFAP2A, GIPC1, RNF126, ARID3A,
GRIN1, ZDHHC12, IER3, RTEL1-TNFRSF6B, SNORA64, CASKIN1, MIR6848, TMEM134, MIR301B, SNORD95, SNORA10, FAM78A, MIR130B, MIR4688, TPD52L2, SREBF1, NTMT1, SNHG32, KRT7-AS, CCDC116, ALDOA, TTC9C, TPGS1, MIR8083, ADAM15,
PHLDA2, ABHD16B, TFAP2A-AS1, HNRNPUL2-BSCL2, HNRNPUL2, PPDPF, MIR6751, TMEM141, MZF1, CLDN6, PIEZO1, PTRH1, AHNAK2, RTEL1, DENND4B, ZNF865, TNRC18, FLYWCH2, SNORD48, TNFRSF12A, WDR38, IFRD2, STMN3, PPT2-EGFL8, CFL1,
RAB1B, BEST2, HES7, PEAK3, ZMYND19, MIR612, PPT2, ACADVL, HOXA6, NES, MAP3K11, CDT1, SIPA1, MIR92B, SLC16A5, PCNX3, B4GAT1, JTB, MIR4690, THOC6, ANAPC11, PFDN6, PRICKLE3, WDR46, AIP,
PRRT1, HCFC1R1, EXOC3L1, C19orf25, SLC52A2, MIR6873, EGFL8, MIR6834, AGRN, KRT86, BRMS1, WDR18, ALYREF, CLDN9, PTGER1, YDJC, PHLDA3, SNAPIN, CATSPERQ, MIR6721, ATG101, MDC1-AS1, C9orf50, SSBP4, MIR3065,
MIR657, SYVN1, MVP, MIR4479, SBNO2, ADM, MIR4669, DCST1-AS1, AMPD3, MUC1, MIR1250, C11orf68, TRIM28, SPEN, ENTPD8, QRFP, CARNS1, DRAP1, MIR1199, DPH7, SNORD52, LINC01270, STK11, NAA80, HYAL3,
GSDMD, ARMC7, RN7SL525P, MIR5787, MISP3, UCKL1, CARD9, DNAAF3, PPP4C, BSCL2, RPS6KA4, MUS81, RPL18, FIZ1, B3GALT4, JADE2, ALOXE3, SPHK2, NDUFB10, SYT5, GNG3, ACP2, PTGES, PPP1CA, OVCA2,
TTC16, USP21, S100A6, MIR33B, IER5L, NR1H3, TOR2A, GZMM, PTOV1-AS2, APRT, MIR6777, CA11, HNRNPA1, LMNA, MIR4489, CBX5, LSM4, ELF3-AS1, S100A5, AGPAT1, RIN1, GLIS2, NFE2, SLC39A13, COPZ1,
SLC38A2, BTBD2, BHLHE40-AS1, RNF5, LINC01970, ZNF524, UFC1, FBXL18, GNAI2, MT-ND4, MIR6784, MT-ND4L, MT-TR, MT-ND3, MT-TG, MEX3A, PGLS, RACK1, MIR6752, MT-TH, RGL2, MT-TS2, MT-TL2, MIR5088, UCKL1-AS1,
PERM1, MT-ND5, WBP2, ACTL10, SNX33, HOXC12, MT-CO3, H1-2, FBRS, BHLHE40, POLR1G, PPP1R13L, ZNF672, ZNF512B, E2F4, TAF6, MT-ATP6, CNPY4, MT-ATP8, MT-TK, VARS1, PBXIP1, S100A3, NECAB3, RN7SL353P,
RPS6KB2, GADD45GIP1, MIR4487, MT-CO2, MT-TD, MT-TS1, MIR4749, IMP3, B3GAT3, RPL35, PDLIM2, SLC29A2, S100A4, SEC16A, LRFN4, ARPC5L, CD248, GDF15, DAND5, HSP90AB1, MIR6833, ELF3, C9orf163, PTGES2, MBLAC1,
PPFIA3, ONECUT3, PTGES2-DT, ZNF628, TCIRG1, CHAC1, C19orf73, BSG, TECR, MT-CO1, MT-TY, MT-TC, MNT, MT-TN, CRIP1, MT-TA, MT-ND6, RPL3L, MT-TW, RN7SKP239, MT-TE, MT-CYB, PRR14, FBXL6, GREP1,
MIR4754, RPS5, PTOV1-AS1, TRAF7, MT-ND2, MT-TM, MT-TQ, SNHG19, MT-TI, SNORD60, TEDC1, DNAJB12, SACK1E, MIR4793, RPL13A, CLBA1, MADD, DCST2, DCST1, KLF16, MIR6088, PTOV1, MT-ND1, SNORD32A, MT-TL1,
SNORD33, EEIG1, SNORD34, RN7SL473P, SNORD35A, ICAM1, RPS6KB2-AS1, TLCD3B, TNNI3, TMEM88, PSMG3-AS1, FADS3, PTPRCAP, RNU6-927P, MT-TT, UNC45A, PRR34-AS1, MIRLET7BHG, TBX6, C19orf67, RN7SL372P, SAMD1, PRR34, MT-TP, RN7SKP175,
PPOX, DCXR, VPS52, RPS18, HES1, CIAO3, CORO1B, LINC01775, MRPL24, CCN5, ZC3H3, RN7SL600P, SLC2A4, ZBTB3, ISOC2, RNF225, ZBTB45, P2RY11, GBGT1, NRM, SNORD105B, HAPLN2, NHERF2, MIR6794, DEDD,
SNORD105, TBC1D17, PALM3, PPP1R35, RN7SL541P, PPAN, SLC25A25-AS1, PPAN-P2RY11, GPR152, MT-RNR2, ZNF837, SWSAP1, PPP1R18, GPR37L1, MT-TV, RPS11, CYB5D1, RAC3, RN7SL262P, CABP4, FMNL1, STIP1, EFNA1, PIK3R2, FPGS,
MROH6, MIR6829, DUS1L, LINC01569, LINC00322, NAT14, HDDC3, SCAF1, KLC2, ZBTB35, BCAN, KIF22, ARRDC1, LRRN4CL, MIR7114, EML2-AS1, DNM1, IFI30, S100A2, PSMG3, BBLN, ATP5PD, PNKP, LINC00899, REXO1,
LIN7B, C20orf144, FRMD8, ALG3, FLT3LG, MIR6740, ADAMTSL4-AS1, AKT1S1, EEF1AKMT4-ECE2, HRC, MIR4257, GDPGP1, PPP1R16A, NPB, CIB1, AGER, SPI1, E2F1, MT-RNR1, MIR330, PTP4A2, SLC50A1, MT-TF, TRIP6, SNORD35B,
DUSP1, POLD4, CELSR2, RAD23A, KDM6B, ZNF205, LINC02288, MIR4647, PKMYT1, CLIC1, HYAL1, POLR2G, MSH5, SPACDR, MSH5-SAPCD1, CIZ1, MIR6875, UQCRHL, ARHGEF19, LINC02560, CENPX, ANGPTL6, LRRC45, PLEKHN1, HMGN4,
WNT11, TAF6L, KRT18, C1QL4, PLEC, MCM7, AK1, NAPRT, PKLR, AP4M1, SNORA70, KRTCAP2, SERTAD1, USE1, UNC13D, TRIM46, ZNF584, MIR3960, C8orf58, CDK9, EPOR, UBXN1, FLYWCH1, CRIP2, RNA5SP440,
CISD3, FOXH1, RRAS, TRIM47, C15orf62, TYMP, KRT8, CABLES2, RN7SL573P, HOXA5, ASB6, SSC5D, FOS, LBHD1, ECI1, LINC01983, ADAMTSL4, PPP1R15B, LCN10, RPL18A, MRPL4, GCHFR, LCN2, SLC26A6, NR1D1,
GPS1, DPM3, KCTD2, RFNG, NR4A1, SAMD10, EML2, ANKRD13D, UQCC3, CIMAP1B, MLLT6, MCL1, YPEL3, MIR425, HYAL2, GASAL1, NDUFAF3, FASN, CCDC187, MIR6515, MIR191, PSMC3, KLHL17, C20orf181, TCEA2,
LINC01220, SOX18, PPIL2, LYL1, SNORA68, SLC25A45, SLC35B2, RPS16, ZC3H12A, LITATS1, TJP3, FDPS, RAB13, WDR6, CHTOP, GYS1, CALR, CFAP157, MIR150, RNU6-362P, SUPT5H, CYC1, RUVBL2, H2BC6, LINC01816,
MIR4734, TAS1R3, SBF2, LINC00659, FGF22, HOXB6, HOXB3, TRPM4, SNORA57, CSKMT, ZCWPW1, C11orf98, RPL10, MIR1224, LINC01271, CRAT, PRPF6, MEPCE, ANKRD33B, PRKACA, MIR6824, NOC2L, DALRD3, MIR6732, CCDC9,
RNU7-1, PTPA, ZNF692, MIR4309, C12orf57, PITPNM1, ENO1-AS1, LRRC8A, MIR4726, KYAT1, DDAH2, TUSC2, IRF2BPL, MIR647, ENO1, LINC01971, FOSB, HCN2, TAGLN2, MISP, HLA-DMA, MPDU1, MIR6722, MIR5689HG, CPTP,
DLGAP1-AS2, INTS11, RHOC, PDE4A, CDKN2D, NIBAN3, BRD2, CD68, SCO2, H4C4, MAF1, ABHD17A, SPATA2L, EIF3G, SNORA67, SNORA48, SNORD10, SGCA, CATSPERH, TNNT1, PTMA, TMEM179B, VPS51, UPK2, SPACA4,
H2BC5, RELA, MIR106B, GANAB, BCL9L, EIF4A1, CD55, MIR93, LINC01730, PTPN6, MIR1914, LINC00518, MIR25, GPATCH4, RN7SL391P, LCN6, SEPTIN1, LMNB2, PRSS57, CDC37, SMIM24, RN7SL215P, ZNF771, PBX2, SRRT,
MACROD1, MIR6727, TNFRSF1A, LINC02323, EHD1, KRI1, GET3, ICAM4, SH2D3A, DNAJC22, SH3BP5L, CDKN1A, SH2D3C, CITED4, ICAM5, TBX1, TMEM190, SERTAD3, TROAP, H1-4, SCAMP4, ADAT3, CYB561, MIR3124, ACAP3,
INTS5, IL27RA, S100A13, BICDL2, CAMK2N2, PFN1, SNAPC4, TSC22D4, NT5C, PUSL1, EMD, MIR6748, LINC00887, TPM4, FAM174B, NQO2, LINC01011, ENO3, DAZAP1, SEPTIN9, MIR3619, KCNQ1DN, ATP6V0B, SSH3, MIR4492,
POLRMT, TMEM238, TRIB1, SNUPN, ATG16L2, PPP1R3E, DLGAP1-AS1, MIR639, BCL2L2-PABPN1, BBC3, SLC12A9-AS1, RNU2-23P, VWA7, ZP3, IL11, DNAJB1, LINC01843, PANDAR, PAQR4, ERCC1, FARSA, PRCC, TOB1, MIR4750, MIR4672,
CBX2, LCN8, MIR6808, ZFP36L1, MIR6746, CDK2AP2, TMEM223, RN7SL836P, RPL28, TRIR, TOB1-AS1, MIR1244-1, LINC00910, MYBPC3, PCBP1-AS1, CCDC142, TTC31, RNU6-304P, MIR6514, LINC01855, MEN1, PSD, ADM5, EIF6, ISYNA1,
ARL2, ARL2-SNX15, COPS6, RNU2-4P, OTUB1, DPH1, PIH1D1, SACK1C-AS1, RUSC1, C6orf47, FCGRT, SOX15, FBXL15, LASP1, ABHD14A-ACY1, EXOSC2, YBX2, ALDH16A1, PPM1J, LBX2, E2F2, DPH2, WDR97, ZNF48, CCAR2,
REEP6, PCSK4, LBX2-AS1, SYP-AS1, PCGF1, SPAG7, RMDN3, LCN15, PRRX2-AS1, CSNK2B, H3C4, ASS1, WDR81, PCBP4, COL5A1, ACY1, FBXL19, SHARPIN, ABHD14B, MINCR, ATN1, FBXL19-AS1, B4GALT3, CSNK1G2, H2BC12,
HTRA2, AUP1, C6orf47-AS1, MIR22, EEF2, SAPCD1-AS1, NSMF, MIR6757, H2AC12, MIR22HG, RLN3, PIP5K1C, MIR1181, RNU5A-1, MIR3143, CDC42EP2, HOMEZ, HOXB5, GPAA1, UBAC1, MAP3K14-AS1, P3H4, SAPCD1, TAPBP, MIR6775,
GPANK1, RASSF1-AS1, B4GALT2, HOXB8, FKBP10, NCKIPSD, MIR192, PCGF2, PTPRH, SPRYD3, TAFAZZIN, PARP16, H4C9, DQX1, MIR194-2, RNU6ATAC, MMP24OS, SNORD37, THAP11, PLPPR2, S100A1, RNU6-850P, RUSC1-AS1, TLX2, AAAS,
FLNA, STXBP1, BCL2L2, MRPL53, ACTG1, MIR6879, MIR636, GARIN5B, PLLP, NYAP1, MFSD11, COX8A, EGR3, MADCAM1, SACK1C, HMGA1P4, MRPS34, S100A10, ASF1B, EME2, NME3, RN7SL513P, PCYT2, NAGLU, LTBP4,
MIR6864, AP5S1, SLC5A5, H2AC7, HOOK2, DNASE1L1, KLHDC7B, LY6K, ELMO3, SRSF2, RNU6-1137P, LINC00482, SNHG1, SNAPC2, SLC3A2, THEM6, SNORD25, TUBA1B, CELF1, WDR74, RNU2-2, VPS9D1-AS1, PTPMT1, NDUFS3, SNORD26,
SNORD27, SNORD28, SNORD30, SNORD22, HMGA1, H2BC7, TGFBR3L, MIR6865, PPP1R9B, MPV17L2, RN7SL688P, NUTF2, MIR6753, JAK3, PFDN2, RPS27, CDK4, HDAC5, NIT1, CYTH2, SFN, MARCHF9, RPL23, LINC01451, RNU5B-1,
MIR589, TLCD2, SYP, SLC25A11, PHF13, FARSA-AS1, ITGB7, HSD17B1, KIFC2, MIR6728, KREMEN2, GOLGA2, LINGO3, CHD2, TMEM143, GTF2IRD1, MAN2A2, ZFPL1, ABHD14A, SYNGR4, MIR152, MIR6805, RNF167, CDCA5, MIR6847,
SMARCD2, MIR1237, CENPT, MIR4648, CTXN1, COPZ2, ZFTRAF1, MDS2, BAG6, MOGS, TIGD5, KLHL21, PMPCA, RNU1-84P, SNORD3J, ENTR1, CREB3L3, SOCS3, MRPL41, SWI5, APOM, PRRC2B, MRPL12, SNORA21, MIR1238,
CHMP4A, MIR4284, MDP1, ATP8B3
